dorsal thalamus
Danio rerio, ZFIN single-gene phenotypes, by affected structure or process

Multi-tissue structure that is the dorsal part of the thalamus and emerges ventral to the caudal portion of the ventral habenular nucleus. From Neuroanatomy of the Zebrafish Brain.

Identifier: ZFA:0000653
Synonyms: thalamus, pars dorsalis
Parent terms: is a anatomical entity; is a multi-tissue structure; part of thalamus
Aspect: zebrafish anatomy

Genes whose perturbation gives this phenotype (4):
- axin1 (axin 1): (cellular quality) axin1<tm213/tm213> ZDB-PUB-120105-73
- pcdh10b (protocadherin 10b): (GABAergic neuron mislocalised posteriorly) WT + MO1-pcdh10b ZDB-PUB-120105-73; (cell mislocalised) sud1Tg + MO1-pcdh10b ZDB-PUB-120105-73; (GABAergic neuron mislocalised posteriorly) sb3Tg; zf255Tg + MO1-pcdh10b ZDB-PUB-120105-73; 2 more
- pth2 (parathyroid hormone 2): (lateral margin absent) pth2<sa23129/sa23129> ZDB-PUB-220305-8; (lateral margin decreased distribution) pth2<sa23129/sa23129> ZDB-PUB-220305-8
- rtn4b (reticulon 4b): (deformed) t10Tg + MO2-rtn4b ZDB-PUB-140513-98
